# PMC10301029__F1

Organism: Homo sapiens
Source: Harmonizome dataset PFOCR Pathway Figure Associations 2024
Set type: pathway
Association: protein-pathway associations extracted from figures in published literature
Measurement: association by literature curation

Tyrosine kinase (EGF pathway) and Wnt/Beta-catenin pathways (Pathway Figure Optical Character Recognition, )

Genes (14):
- EGF (epidermal growth factor)
- STAT3 (signal transducer and activator of transcription 3)
- EGFR (epidermal growth factor receptor)
- APC (APC regulator of Wnt signaling pathway)
- CRK (CRK proto-oncogene, adaptor protein)
- LRP6 (LDL receptor related protein 6)
- FRS2 (fibroblast growth factor receptor substrate 2)
- LRP5 (LDL receptor related protein 5)
- RND1 (Rho family GTPase 1)
- CTNNB1 (catenin beta 1)
- MT-CO2 (mitochondrially encoded cytochrome c oxidase II)
- STAT1 (signal transducer and activator of transcription 1)
- MMP9 (matrix metallopeptidase 9)
- GRB2 (growth factor receptor bound protein 2)

Study: PMC10301029
Link: https://pfocr.wikipathways.org/figures/PMC10301029__F1.html
